HOXA5 (homeobox A5)
Homo sapiens, ChEA3 tissue library, urinary

Content: genes co-expressed with the factor in samples of this tissue

Co-expressed genes (300):
HOXC4, HOXC6, HOXC5, HOXB5, UNCX, HOXD10, HOXC10, EYA1, CNTFR, ECEL1, HOXA3, HOXD9, SIX2, NR2F1, MMP23B, HOXA4, PLPPR3, REC8, COL9A2, SHISA8, B4GALNT4, MEOX1, PAX2, CITED1, ST8SIA2,
HOXD11, SIX5, CDH24, SHD, C20orf96, ARHGAP33, PIANP, HOXB6, SOBP, HOXD4, COL13A1, HOXA2, SSBP3, ROR2, RP11-57G22.1, FGF17, MAGED4B, SMARCD3, PABPN1, BMPER, PTOV1, FBN3, KCNN1, COL9A1, AKAP8L,
NNAT, HOXC9, LYPD1, ELAVL4, COL2A1, ATAT1, GPR173, AUTS2, SLIT1, ATXN7L2, ANO8, TTC28, SAMD11, SHC2, HOXC8, BRSK1, SCX, ZSCAN1, MIB2, C1QTNF4, AC009336.19, PCBP4, MDK, AL513523.1, AL513523.2,
UBALD1, BCL7A, H2BW2, EVL, RTL5, IP6K2, GDNF, UNC5C, ITGA8, GABBR1, SEPTIN6, TMEM100, RP11-1212A22.4, NPAS4, TGIF2, SMO, CRTC1, TSPOAP1, CCDC74B, MSI1, MEX3A, PCED1A, CHRNA7, PTMS, MEIS1,
TRPM5, NR2F2, TRABD2B, CDH20, SSBP4, MATCAP1, UNK, WASF3, NOVA1, HEXD, COL26A1, BAHCC1, EFS, SPSB4, JUND, SRF, CES5AP1, BGLAP, EBF4, MAMSTR, DMRT3, CCDC154, AGER, RRP7BP, ZNF423,
PCDH15, PRRT2, GNB3, KCNH2, BOC, SCNN1D, SLC22A17, RHPN1, LUC7L, MEF2B, ZNF362, ADGRL1, RP11-524C21.1, PLEKHG2, PLEKHG4B, TMEM178A, PLA2G4B, RP11-129O7.2, DPYSL4, WT1, MEIS2, TSC2, NCAM1, DISP3, KLHL14,
CHRNA1, TTC24, RP11-213G2.5, NFATC4, PCDHGC3, ATN1, IZUMO4, MFAP2, FGD1, MMP26, DMPK, LUC7L3, DLG4, PRR36, DTX3, FOXC2, C2CD4C, WASHC1, COL11A2, CLASRP, SRRT, IL11RA, ZBTB46, CACHD1, TEAD2,
OR52R1, PDCD7, UNC5B, NPIPP1, MXD3, H1-10, USP42, GTF2IRD1, ZNF821, TBKBP1, TNFRSF25, NLGN2, STOX2, LMX1B, CCT8L1P, NSUN5P2, OR51A3P, SOX12, KDM2B, DENND5B, MAP2K7, SYNGAP1, OBP2A, HOXA10, AC138969.4,
KMT5C, RPS27P25, EFNB3, RSPO1, DXO, CDH15, OR7E28P, LRRC4B, FAM171A2, TCF7L1, CTD-2369P2.12, B4GALNT3, INTS15, GIGYF1, MARCKSL1, MPPED1, RP11-261B23.2, CDK10, PKDCC, ARGLU1, LPAR2, FAM156B, CTD-3018O17.5, ZNF385C, RP11-404J24.1,
MAPK8IP1, NUP58P1, RCOR2, EMILIN3, CHST1, MPP3, CROCC, CH17-5A7.1, DPP10, FO538757.1, RP13-395E19.4, IKZF4, NPIPA1, CTD-2521M24.13, CASP9, DPP6, ATG4B, FAM193B, MRPS21P7, EHMT2, SF1, FTH1P6, CEP131, CENPT, YJU2B,
RTF1, AMPH, MEIS3, CTXN1, HOXB9, CACNB1, FIZ1, ZNF516, TRIM45, RP11-231C14.4, CACNB3, RP11-697E2.9, OR51A7, DBN1, SPSB3, ACIN1, UPF3B, ADAMTS13, DDAH2, HOXA9, ST6GALNAC4P1, SEMA6C, CHRND, RFX1, PRSS50,
RP13-395E19.2, UPF3A, RP11-96L14.8, ADAMTS10, LRCH4, PI4KAP2, PHF21B, CPXM1, ULK1, HOXB3, RBBP6, ERF, SPPL2B, GOLGA2P7, KNDC1, APBB3, EMID1, BRAT1, ANKRD13B, RP11-440D17.2, TRIL, GAL3ST3, CBX8, OBP2B, CCDC88C
